Ephrin type-A receptor 7 (EPHA7)
Therapeutic Target Database, literature-reported target

Gene: EPHA7
Synonyms: hEK11; EPH-like kinase 11; EPH homology kinase 3; EK11; EHK3; EHK-3
Class: Kinase
EC number: EC 2.7.10.1
Function: The signaling pathway downstream of the receptor is referred to as forward signaling while the signaling pathway downstream of the ephrin ligand is referred to as reverse signaling. Among GPI-anchored ephrin-A ligands, EFNA5 is a cognate/functional ligand for EPHA7 and their interaction regulates brain development modulating cell-cell adhesion and repulsion. Has a repellent activity on axons and is for instance involved in the guidance of corticothalamic axons and in the proper topographic mapping of retinal axons to the colliculus. May also regulate brain development through a caspase(CASP3)-dependent proapoptotic activity. Forward signaling may result in activation of components of the ERK signaling pathway including MAP2K1, MAP2K2, MAPK1 AND MAPK3 which are phosphorylated upon activation of EPHA7. Receptor tyrosine kinase which binds promiscuously GPI-anchored ephrin-A family ligands residing on adjacent cells, leading to contact-dependent bidirectional signaling into neighboring cells.

Drugs by highest clinical status
Investigative: PMID21561767C8h (inhibitor); PMID19788238C66 (inhibitor); PMID23489211C20 (inhibitor)
